Organism: Drosophila melanogaster
Source: FlyBase phenotype annotations (phenotypic class, or the anatomical structure affected)

Genes whose perturbation gives this phenotype (27):
- aurA (aurora A): aurA<37> (somatic clone) PMID:11967150
- Prosbeta2 (Proteasome beta2 subunit): Prosβ2<1> PMID:10500185
- O-fut1 (O-fucosyltransferase 1): Ofut1<R245AKI> (third instar larval stage) PMID:27129198
- N (Notch): N<l1N-ts1> (increased number) PMID:11262238; N<l1N-ts1> PMID:11262238
- numb (numb): numb<hs.PU> PMID:8313469; numb<hs.PU> PMID:11262238; numb<S52F> (somatic clone) PMID:16139215; 2 more
- Dark (Death-associated APAF1-related killer): Dark<k11502> (increased number) PMID:16222340
- Galphao (G protein alpha subunit o): Gαo<007> (somatic clone) PMID:16617104; Gαo<007> (ectopic, somatic clone) PMID:16617104
- rumi (rumi): rumi<44> (third instar larval stage, conditional) PMID:27129198
- sc (scute): sc<10-1> PMID:16554363
- spdo (sanpodo): spdo<C55> (somatic clone) PMID:15901829
- dx (deltex): dx<hs.PB> PMID:10842054
- H (Hairless): H<21> PMID:10842054
- sens (senseless): sens<E2> (somatic clone, increased number) PMID:16554363
- l(2)gl (lethal (2) giant larvae): l(2)gl<4> (somatic clone) PMID:12725738; l(2)gl<4w3> (somatic clone) PMID:12725738; l(2)gl<unspecified> (somatic clone) PMID:12725738; 1 more
- ham (hamlet): ham<1> (somatic clone) PMID:15075290; ham<1> PMID:12193790
- mir-9a (mir-9a stem loop): mir-9a<J22> (ectopic) PMID:17015424
- Prosbeta6 (Proteasome beta6 subunit): Prosβ6<1> PMID:15798180; Prosβ6<1> PMID:10500185
- sina (seven in absentia): sina<unspecified> (embryonic stage) PMID:11526076
- temp (tempura): temp<B> (somatic clone, increased number) PMID:24492843
- bora (aurora borealis): bora<unspecified> (somatic clone) PMID:16890155
- neur (neuralized): neur<11> (somatic clone) PMID:12852858
- Sec15 (Secretory 15): Sec15<3> (somatic clone, supernumerary) PMID:16137928
- sca (scabrous): sca<BP2> PMID:11784069
- fand (fandango): fand<fas-2> (embryonic stage) PMID:9636088
- tws (twins): tws<59> PMID:8050365; tws<55> PMID:8050365
- phyl (phyllopod): phyl<2245> (embryonic stage) PMID:11526076
- Cse1 (Chromosome segregation 1): Cse1<ts28> PMID:11944946; Cse1<EMS39> PMID:11944946; Cse1<EMS25> PMID:11944946

Further genes annotated to more specific terms (47):
- Or42a (Odorant receptor 42a)
- nub (nubbin)
- Ir7a (Ionotropic receptor 7a)
- D (Dichaete)
- fru (fruitless)
- kug (kugelei)
- Ance-3 (Ance-3)
- lush (lush)
- PRL-1 (PRL-1 phosphatase)
- rn (rotund)
- lace (lace)
- smo (smoothened)
- ppk23 (pickpocket 23)
- insc (inscuteable)
- Orco (Odorant receptor co-receptor)
- NPFR (Neuropeptide F receptor)
- vvl (ventral veins lacking)
- Dscam1 (Down syndrome cell adhesion molecule 1)
- Ir8a (Ionotropic receptor 8a)
- Galphas (G protein alpha subunit s)
- Wnk (Wnk kinase)
- Uch (Ubiquitin carboxy-terminal hydrolase)
- drpr (draper)
- Or83c (Odorant receptor 83c)
- Snmp1
- Sox15 (Sox box protein 15)
- Spt-I (Serine palmitoyltransferase subunit I)
- psidin (phagocyte signaling impaired)
- Poxn (Pox neuro)
- mam (mastermind)
- CaMKI (Calcium/calmodulin-dependent protein kinase I)
- Galphaq (G protein alpha subunit q)
- CG42260 (uncharacterized protein)
- Sema1a (Semaphorin 1a)
- acj6 (abnormal chemosensory jump 6)
- mir-279 (mir-279 stem loop)
- nompC (no mechanoreceptor potential C)
- pros (prospero)
- pdm3 (pou domain motif 3)
- Osi8 (Osiris 8)
- Or47b (Odorant receptor 47b)
- Gr63a (Gustatory receptor 63a)
- Ggamma30A (G protein gamma subunit 30A)
- Fili (Fish-lips)
- Toll-6 (Toll-6)
- Gr43a (Gustatory receptor 43a)
- Gr64a (Gustatory receptor 64a)

Phenotype: eo neuron
Sensory neuron that is part of an eo-sensillum and whose dendrite innervates the cuticular external sensory structure of that sensillum.
Identifier: FBbt:00005174
Parent terms: is a external sense organ sensory neuron; part of peripheral nervous system
Child terms with annotated genes: des2 neuron (1); les3 neuron (1); v'es3 neuron (1); eo dendrite (1); sensory neuron of trichoid sensillum (17); maxillary palp olfactory receptor neuron (10); sensory neuron of campaniform sensillum (5); mechanosensory eo neuron (4); antennal olfactory receptor neuron of basiconic sensillum (14); antennal olfactory receptor neuron of intermediate sensillum (8); antennal olfactory receptor neuron of coeloconic sensillum (4); antennal olfactory receptor neuron of grooved sensillum of sacculus (2); bristle sensory neuron (7); adult olfactory receptor neuron Gr21a/63a (5)
